Gene set: TG(24:1(15Z)/18:3(9Z,12Z,15Z)/22:4(7Z,10Z,13Z,16Z))
Species: Homo sapiens
Database: Harmonizome dataset HMDB Metabolites of Enzymes
Link: http://www.hmdb.ca/metabolites/HMDB52292
Set type: metabolite
Association: protein-metabolite associations by manual literature curation
Measurement: association by literature curation

Genes (34):
APOA1, APOA4, APOA5, APOB, APOC3, APOE, CD36, CEL, CES1, CETP, CPT1A, CPT1B, CPT2, DGAT1, DGAT2, LIPA, LIPC, LIPE, LIPF, LIPG, LPL, MGLL, MOGAT1, MOGAT2, MOGAT3,
MTTP, P4HB, PLB1, PNLIP, PNLIPRP1, PNLIPRP2, PNPLA3, PNPLA4, SLC27A1
